Set: Reticulocytopenia
Species: Homo sapiens
Database: Harmonizome dataset DisGeNET Gene-Phenotype Associations
Description: A reduced number of reticulocytes in the peripheral blood. (Human Phenotype Ontology, HP_0001896)
Link: https://www.disgenet.org/browser/0/1/0/C0858867
Set type: phenotype
Association: gene-phenotype associations curated from genetic association studies
Measurement: genetic association by data aggregation from genome-wide association and other genetic association studies

Genes (16):
FANCA, FANCC, FANCD2, FANCE, IFNG, PRF1, RPL15, RPL35A, RPS17, RPS19, RPS24, RPS26, SBDS, STEAP3, TCN2, TERT
